Organism: Mus musculus
Source: PanglaoDB
Organ: Immune system
Germ layer: Mesoderm

Canonical markers (67):
- Iglc3 (immunoglobulin lambda constant 3)
- Pias1 (protein inhibitor of activated STAT 1)
- Mzb1 (marginal zone B and B1 cell-specific protein 1)
- Kcna3 (potassium voltage-gated channel, shaker-related subfamily, member 3)
- Eaf2 (ELL associated factor 2)
- H2bc8 (H2B clustered histone 8)
- Rgs13 (regulator of G-protein signaling 13)
- Sdc1 (syndecan 1)
- Ccr10 (C-C motif chemokine receptor 10)
- Ighg3 (Immunoglobulin heavy constant gamma 3)
- Cd9 (CD9 antigen)
- Spag4 (sperm associated antigen 4)
- Cd27 (CD27 antigen)
- P2rx5 (purinergic receptor P2X, ligand-gated ion channel, 5)
- Cd38 (CD38 antigen)
- Ighd (immunoglobulin heavy constant delta)
- Cd93 (CD93 antigen)
- Htra2 (HtrA serine peptidase 2)
- Klf4 (Kruppel-like transcription factor 4 (gut))
- Fcgr2b (Fc receptor, IgG, low affinity IIb)
- Enpp1 (ectonucleotide pyrophosphatase/phosphodiesterase 1)
- H2ac8 (H2A clustered histone 8)
- Ms4a1 (membrane-spanning 4-domains, subfamily A, member 1)
- Dennd5b (DENN domain containing 5B)
- Tgm5 (transglutaminase 5)
- Gpr25 (G protein-coupled receptor 25)
- Diablo (diablo, IAP-binding mitochondrial protein)
- Lime1 (Lck interacting transmembrane adaptor 1)
- Irf4 (interferon regulatory factor 4)
- Gng7 (guanine nucleotide binding protein (G protein), gamma 7)
- Ssr4 (signal sequence receptor, delta)
- Tnfrsf17 (tumor necrosis factor receptor superfamily, member 17)
- Zbp1 (Z-DNA binding protein 1)
- Cycs (cytochrome c, somatic)
- Sik1 (salt inducible kinase 1)
- Cd40 (CD40 antigen)
- Mast1 (microtubule associated serine/threonine kinase 1)
- Pax7 (paired box 7)
- Pdk1 (pyruvate dehydrogenase kinase, isoenzyme 1)
- Igkc (immunoglobulin kappa constant)
- Gzmb (granzyme B)
- Bhlha15 (basic helix-loop-helix family, member a15)
- Cd79a (CD79A antigen (immunoglobulin-associated alpha))
- Cd19 (CD19 antigen)
- Ms4a4a (membrane-spanning 4-domains, subfamily A, member 4A)
- Prdm1 (PR domain containing 1, with ZNF domain)
- Il16 (interleukin 16)
- Jchain (immunoglobulin joining chain)
- Tnfrsf13b (tumor necrosis factor receptor superfamily, member 13b)
- Ighg1 (immunoglobulin heavy constant gamma 1 (G1m marker))
- Kcng2 (potassium voltage-gated channel, subfamily G, member 2)
- Ppib (peptidylprolyl isomerase B)
- Cxcr4 (C-X-C motif chemokine receptor 4)
- Tmem156 (transmembrane protein 156)
- Manea (mannosidase, endo-alpha)
- Cd37 (CD37 antigen)
- Rasgrp3 (RAS, guanyl releasing protein 3)
- Abcb9 (ATP-binding cassette, sub-family B member 9)
- Cd74 (CD74 antigen (invariant polypeptide of major histocompatibility complex, class II antigen-associated))
- Ighe (Immunoglobulin heavy constant epsilon)
- St6galnac4 (ST6 (alpha-N-acetyl-neuraminyl-2,3-beta-galactosyl-1,3)-N-acetylgalactosaminide alpha-2,6-sialyltransferase 4)
- Ighm (immunoglobulin heavy constant mu)
- Iglc2 (immunoglobulin lambda constant 2)
- Mroh7 (maestro heat-like repeat family member 7)
- Pnoc (prepronociceptin)
- Angpt4 (angiopoietin 4)
- Ampd1 (adenosine monophosphate deaminase 1)

Cell type: Plasma cells
